Phosphoinositide phosphatases
Homo sapiens, HGNC gene groups

References: PMID:23351377, PMID:25264170.

Identifier: HGNC group 1079
Parent terms: subgroup of Lipid phosphatases

Members (32):
OCRL INPP5A SACM1L MTM1 SYNJ1 INPP5E INPP5B MTMR6 MTMR4 INPP1 PTEN IMPA1 INPP5J MTMR2 INPP5D PIP4P1 MINPP1 PIP4P2 FIG4 MTMR8 MTMR7 BPNT1 IMPA2 PTPMT1 INPP5K
INPP5F INPPL1 SYNJ2 MTMR1 MTMR14 INPP4B MTMR3
